Organism: Bos taurus
Source: Gene Ontology annotations
Aspect: biological process
Evidence codes: IEA electronic annotation; ISS sequence or structural similarity

Genes annotated directly (2):
- IGF1 (insulin like growth factor 1): involved in, IEA
- CSF2 (colony stimulating factor 2): involved in, ISS

GO term: positive regulation of trophectodermal cell proliferation
Any process that activates or increases the frequency, rate or extent of trophectodermal cell proliferation.
Identifier: GO:1904075
Synonyms: positive regulation of trophectoderm cell proliferation; up regulation of trophectoderm cell proliferation; up regulation of trophectodermal cell proliferation; up-regulation of trophectoderm cell proliferation; up-regulation of trophectodermal cell proliferation; upregulation of trophectoderm cell proliferation
Parent terms: is a positive regulation of cell population proliferation; is a regulation of trophectodermal cell proliferation
Regulates: positively regulates trophectodermal cell proliferation
